Gene list: Never eat wheat products 6144 3
Species: Homo sapiens
Database: Enrichr library UK Biobank GWAS v1
Set type: genes mapped to variants associated with a trait
Resource: https://www.ukbiobank.ac.uk/tag/gwas/

Genes (30):
- ABCF1 (ATP binding cassette subfamily F member 1)
- APOM (apolipoprotein M)
- C6orf15 (chromosome 6 open reading frame 15)
- CARMIL1 (capping protein regulator and myosin 1 linker 1)
- COL11A2 (collagen type XI alpha 2 chain)
- DDX46 (DEAD-box helicase 46)
- EGFL8 (EGF like domain multiple 8)
- GABBR1 (gamma-aminobutyric acid type B receptor subunit 1)
- H2BC5 (H2B clustered histone 5)
- H4C12 (H4 clustered histone 12)
- H4C8 (H4 clustered histone 8)
- HLA-DQB1 (major histocompatibility complex, class II, DQ beta 1)
- HLA-G (major histocompatibility complex, class I, G)
- IP6K3 (inositol hexakisphosphate kinase 3)
- LINC01556 (long independently transcribed non-coding RNA 1556)
- MAS1L (MAS1 proto-oncogene like, G protein-coupled receptor)
- MLN (motilin)
- POLR1H (RNA polymerase I subunit H)
- POM121L2 (POM121 transmembrane nucleoporin like 2)
- PPP1R10 (protein phosphatase 1 regulatory subunit 10)
- PSORS1C2 (psoriasis susceptibility 1 candidate 2)
- RPP21 (ribonuclease P subunit p21)
- TCP11 (t-complex 11)
- TRIM27 (tripartite motif containing 27)
- TRIM38 (tripartite motif containing 38)
- UQCC2 (ubiquinol-cytochrome c reductase complex assembly factor 2)
- ZNF165 (zinc finger protein 165)
- ZNF322 (zinc finger protein 322)
- ZNF391 (zinc finger protein 391)
- ZSCAN31 (zinc finger and SCAN domain containing 31)
